# Cnv-ecs, Choroid

Organism: Mus musculus
Source: singleCellBase
Tissue: Choroid

Markers, PMID 32268117 (2):
Mki67 Top2a

Markers, PMID 32268117 (6):
- Fscn1 (fascin actin-bundling protein 1)
- Rhoc (ras homolog family member C)
- Trp53i11 (transformation related protein 53 inducible protein 11)
- Pgf (placental growth factor)
- Mcam (melanoma cell adhesion molecule)
- Lama4 (laminin, alpha 4)

Markers, PMID 32268117 (4):
Cfh, Cpe, Mgp, Vwf

Markers, PMID 32268117 (4):
- Aplnr (apelin receptor)
- Mmp14 (matrix metallopeptidase 14 (membrane-inserted))
- Mmp2 (matrix metallopeptidase 2)
- Selp (selectin, platelet)

Markers, PMID 32268117 (4):
- Plpp1 (phospholipid phosphatase 1)
- Cd24a (CD24a antigen)
- Kdr (kinase insert domain protein receptor)
- Rgcc (regulator of cell cycle)

Subtypes: PROLIFERATING CNV-ECS; TIP CNV-ECS; TRANSITIONING CNV-ECS; IMMATURE CNV-ECS; NEOPHALANX CNV-ECS
Papers: Single-Cell RNA Sequencing Maps Endothelial Metabolic Plasticity in Pathological Angiogenesis
